# DNA-3-methyladenine glycosylase activity

Organism: Saccharomyces cerevisiae S288C
Source: Gene Ontology annotations
Aspect: molecular function
Evidence codes: IBA biological aspect of ancestor; IDA direct assay

Catalysis of the reaction: DNA containing 3-methyladenine + H2O = DNA with abasic site + 3-methyladenine. This reaction is the hydrolysis of DNA by cleavage of the N-C1' glycosidic bond between the damaged DNA 3-methyladenine and the deoxyribose sugar to remove the 3-methyladenine, leaving an abasic site.

Genes annotated directly (1):
- MAG1 (DNA-3-methyladenine glycosylase II): enables, IDA PMID:18472311; IBA

Identifier: GO:0008725
Synonyms: DNA-3-methyladenine glycosylase I activity
Parent terms: is a DNA-3-methylbase glycosylase activity
